Disease: intrinsic cardiomyopathy
Species: Homo sapiens
Database: Rat Genome Database disease ontology annotations
Description: A cardiomyopathy that is characterized as weakness in the muscle of the heart that is not due to an identifiable external cause.
Identifier: DOID:0060036
Parent terms: is a cardiomyopathy
Child terms with annotated genes: arrhythmogenic right ventricular cardiomyopathy (65); left ventricular noncompaction (46); infantile histiocytoid cardiomyopathy (4); hypertrophic cardiomyopathy (244); dilated cardiomyopathy (383); long QT syndrome (188); restrictive cardiomyopathy (46)
Further genes annotated only to more specific terms: 674
Evidence codes: IAGP association of genotype and phenotype; IEP expression pattern; ISS sequence or structural similarity

Genes annotated directly (6):
- ACTN2 (actinin alpha 2): IAGP from ClinVar PMID:14567970; IAGP from ClinVar PMID:22767232; IAGP from ClinVar PMID:24033266; 1 more
- DAAM1 (dishevelled associated activator of morphogenesis 1): ISS from MouseDO
- DSG2 (desmoglein 2): ISS from MouseDO
- MYH7 (myosin heavy chain 7): IEP PMID:27249171
- NPPA (natriuretic peptide A): IEP PMID:27249171
- TRAF6 (TNF receptor associated factor 6): IEP PMID:27249171
